Organism: Homo sapiens
Source: DisGeNET, all sources
Class: Disease or Syndrome

Score 0.3 or more (1):
MCPH1

Score 0.1 to 0.3 (4):
- ANGPT2 (angiopoietin 2)
- CPAP (centrosome assembly and centriole elongation protein)
- ASPM (assembly factor for spindle microtubules)
- MCPH1-AS1 (MCPH1 antisense RNA 1)

Score below 0.1, mostly text-mined (2):
- SDHD (succinate dehydrogenase complex subunit D)
- SDHB (succinate dehydrogenase complex iron sulfur subunit B)

Disease: MICROCEPHALY, PRIMARY AUTOSOMAL RECESSIVE, 1
UMLS: C1855081
